RUNX1 regulates genes involved in megakaryocyte differentiation and platelet function
Homo sapiens, miEAA, miRPathDB Reactome mature

microRNAs (60):
hsa-miR-138-5p, hsa-miR-1238-5p, hsa-miR-299-5p, hsa-miR-325, hsa-miR-1293, hsa-miR-31-5p, hsa-miR-8057, hsa-miR-4745-5p, hsa-miR-320c, hsa-miR-98-5p, hsa-miR-27b-3p, hsa-miR-4758-5p, hsa-miR-6793-5p, hsa-miR-6745, hsa-miR-3940-5p, hsa-miR-186-5p, hsa-miR-6766-5p, hsa-miR-4766-5p, hsa-miR-182-5p, hsa-miR-17-5p, hsa-miR-5693, hsa-miR-675-5p, hsa-miR-4507, hsa-miR-27a-3p, hsa-miR-6839-3p,
hsa-miR-6859-3p, hsa-miR-296-3p, hsa-miR-6802-5p, hsa-miR-652-3p, hsa-miR-671-5p, hsa-miR-146a-3p, hsa-miR-4528, hsa-miR-34a-5p, hsa-miR-6850-3p, hsa-miR-760, hsa-miR-629-5p, hsa-miR-6822-3p, hsa-miR-3935, hsa-miR-4483, hsa-miR-194-5p, hsa-miR-4481, hsa-miR-5004-3p, hsa-miR-574-3p, hsa-miR-320b, hsa-miR-363-5p, hsa-miR-628-3p, hsa-miR-744-5p, hsa-miR-615-3p, hsa-miR-1276, hsa-miR-6756-5p,
hsa-let-7d-5p, hsa-miR-3654, hsa-miR-6846-3p, hsa-miR-4776-5p, hsa-miR-6748-5p, hsa-miR-6782-3p, hsa-miR-6759-5p, hsa-miR-92a-3p, hsa-miR-424-5p, hsa-miR-484
